# calcium channel regulator activity

Organism: Macaca mulatta
Source: Gene Ontology annotations
Aspect: molecular function
Evidence codes: IBA biological aspect of ancestor; IEA electronic annotation

Modulates the activity of a calcium channel.

Genes annotated directly (2):
- STIM1 (stromal interaction molecule 1): enables, IEA; IBA
- STIM2 (stromal interaction molecule 2): enables, IEA; IBA

Genes annotated directly: enables, IEA (18):
- ATP2A2 (ATPase sarcoplasmic/endoplasmic reticulum Ca2+ transporting 2)
- ATP2A3 (ATPase sarcoplasmic/endoplasmic reticulum Ca2+ transporting 3)
- CACNB1 (calcium voltage-gated channel auxiliary subunit beta 1)
- CACNB4 (calcium voltage-gated channel auxiliary subunit beta 4)
- CACNG7 (calcium voltage-gated channel auxiliary subunit gamma 7)
- CALM1 (calmodulin 1)
- CALM2 (calmodulin 2)
- CALM3 (calmodulin 3)
- CAV3 (caveolin 3)
- FKBP1A (FKBP prolyl isomerase 1A)
- FKBP1B (FKBP prolyl isomerase 1B)
- GRM2 (glutamate metabotropic receptor 2)
- GRM3 (glutamate metabotropic receptor 3)
- GRM7 (glutamate metabotropic receptor 7)
- PRKCB (protein kinase C beta)
- PRKG1 (protein kinase cGMP-dependent 1)
- RASA3 (RAS p21 protein activator 3)
- YWHAE (tyrosine 3-monooxygenase/tryptophan 5-monooxygenase activation protein epsilon)

Genes annotated directly: enables, IBA; IEA (5):
- REM1 (RRAD and GEM like GTPase 1)
- RRAD (RRAD, Ras related glycolysis inhibitor and calcium channel regulator)
- GEM (GTP binding protein overexpressed in skeletal muscle)
- CACNG6 (calcium voltage-gated channel auxiliary subunit gamma 6)
- STIMATE (STIM activating enhancer)

Genes annotated directly: enables, IBA (8):
CABP1, CABP2, CABP4, CACNG1, REM2, STAC, STAC2, STAC3

Further genes annotated to more specific terms (8):
STX1A, SLC30A1, MICU1, GSTM4, PACSIN3, ITPR1, PHPT1, MCUB

Identifier: GO:0005246
Parent terms: is a ion channel regulator activity
Child terms with annotated genes: calcium channel inhibitor activity (10)
